3'-flap-structured DNA binding
Canis lupus familiaris, Gene Ontology annotations

Binding to a 3'-flap structure in DNA. A DNA flap structure is one in which a single-stranded 3'-end of DNA or RNA protrudes from a double-stranded DNA molecule.

Identifier: GO:0070337
Parent terms: is a flap-structured DNA binding
Aspect: molecular function
Evidence codes: IEA electronic annotation

Genes annotated directly (1):
- WRN (WRN RecQ like helicase): enables, IEA
